# increased transcription from STREP promoter during cellular response to nitric oxide

Organism: Schizosaccharomyces pombe
Source: PomBase single-locus phenotype annotations

A cellular process phenotype observed in the vegetative growth phase of the life cycle in which transcription from a promoter that contains one or more STREP motifs occurs to a greater extent than normal during a cellular response to nitric oxide.

Genes whose perturbation gives this phenotype (2):
- fmd2 (glutathione-dependent formaldehyde dehydrogenase): fmd2delta (deletion, reporter gene assay) PMID:33400299
- yhb1 (nitric oxide dioxygenase): yhb1delta (deletion, reporter gene assay) PMID:33400299

Identifier: FYPO:0007615
Synonyms: increased transcription from STREP promoter during cellular response to nitric oxide during vegetative growth; increased transcription from STREP promoter during cellular response to NO
Parent terms: is a increased transcription during cellular response to nitric oxide; is a increased transcription from STREP promoter
